Cell type: Adult stem cell, Intestine
Species: Homo sapiens
Database: CellMarker 2.0
Papers: Troy/Tnfrsf19 marks epidermal cells that govern interfollicular epidermal renewal and cornification. Stem cell reports 2021 (PMID 34358453)
Tissue: Intestine
Condition: normal

Marker genes (1):
- TNFRSF19 (TNF receptor superfamily member 19): reported as TROY; experiment (PMID 34358453)
